Organism: Homo sapiens
Source: Harmonizome dataset DisGeNET Gene-Disease Associations
Set type: disease
Association: gene-disease associations curated from genetic association studies
Measurement: genetic association by data aggregation from genome-wide association and other genetic association studies

Genes (14):
SDHAF2 SDHC VHL SDHA RET SDHB DLST FH KIF1B MDH2 SDHD MAX SLC25A11 TMEM127

Set: Episodic Paroxysmal Anxiety
Link: https://www.disgenet.org/browser/0/1/0/C1387805
